Organism: Homo sapiens
Source: miEAA, GO Annotations indirect mature

microRNAs (121):
- hsa-miR-6516-5p
- hsa-miR-1236-3p
- hsa-miR-508-3p
- hsa-miR-591
- hsa-miR-146b-5p
- hsa-miR-4797-5p
- hsa-miR-4537
- hsa-miR-3162-3p
- hsa-miR-3161
- hsa-miR-199a-5p
- hsa-miR-450b-5p
- hsa-miR-410-3p
- hsa-miR-324-5p
- hsa-miR-7-5p
- hsa-miR-96-5p
- hsa-miR-26a-5p
- hsa-miR-1910-3p
- hsa-miR-16-5p
- hsa-miR-146a-5p
- hsa-miR-9-5p
- hsa-miR-374b-5p
- hsa-miR-21-5p
- hsa-miR-5682
- hsa-miR-5011-5p
- hsa-miR-1261
- hsa-miR-6866-5p
- hsa-miR-6883-3p
- hsa-miR-650
- hsa-miR-15b-5p
- hsa-miR-339-3p
- hsa-miR-335-3p
- hsa-miR-8082
- hsa-miR-6726-5p
- hsa-miR-3680-3p
- hsa-miR-665
- hsa-miR-1303
- hsa-miR-615-3p
- hsa-miR-181a-5p
- hsa-miR-635
- hsa-miR-4300
- hsa-miR-4539
- hsa-miR-34a-5p
- hsa-miR-486-3p
- hsa-miR-4695-5p
- hsa-miR-6512-3p
- hsa-miR-29a-3p
- hsa-miR-139-5p
- hsa-miR-4253
- hsa-miR-5584-3p
- hsa-miR-1305
- hsa-miR-4448
- hsa-miR-4796-5p
- hsa-miR-1827
- hsa-miR-6772-3p
- hsa-miR-26b-5p
- hsa-miR-186-5p
- hsa-miR-6840-3p
- hsa-miR-6871-3p
- hsa-miR-181b-5p
- hsa-miR-654-3p
- hsa-miR-26a-1-3p
- hsa-miR-4424
- hsa-miR-5591-5p
- hsa-miR-30e-5p
- hsa-miR-4436a
- hsa-miR-642b-5p
- hsa-miR-4327
- hsa-miR-6770-5p
- hsa-miR-599
- hsa-miR-5000-3p
- hsa-miR-526b-5p
- hsa-miR-6720-5p
- hsa-miR-5692c
- hsa-miR-877-5p
- hsa-miR-373-3p
- hsa-miR-3134
- hsa-miR-124-3p
- hsa-miR-3919
- hsa-miR-6774-5p
- hsa-miR-15a-5p
- hsa-miR-557
- hsa-miR-4268
- hsa-miR-29b-3p
- hsa-miR-6077
- hsa-miR-3945
- hsa-miR-369-3p
- hsa-miR-3189-3p
- hsa-miR-507
- hsa-miR-3612
- hsa-miR-5692b
- hsa-miR-3154
- hsa-miR-195-5p
- hsa-miR-181d-5p
- hsa-miR-1277-5p
- hsa-let-7a-5p
- hsa-miR-7515
- hsa-miR-9-3p
- hsa-miR-920
- hsa-miR-92a-3p
- hsa-miR-29c-3p
- hsa-miR-3924
- hsa-miR-320a-3p
- hsa-miR-374a-5p
- hsa-miR-6862-5p
- hsa-miR-3125
- hsa-miR-155-5p
- hsa-miR-6856-3p
- hsa-miR-484
- hsa-miR-4534
- hsa-miR-190a-3p
- hsa-miR-6499-3p
- hsa-miR-6511a-5p
- hsa-miR-138-5p
- hsa-miR-3160-3p
- hsa-miR-3916
- hsa-miR-455-3p
- hsa-miR-129-5p
- hsa-miR-6859-5p
- hsa-miR-6849-3p
- hsa-miR-181c-5p
- hsa-miR-4724-5p

microRNA set: cellular response to angiotensin (GO:1904385)
